Organism: Saccharomyces cerevisiae S288C
Source: Saccharomyces Genome Database phenotype annotations

Genes whose perturbation gives this phenotype (37):
- CHS2 (chitin synthase CHS2): null, classical genetics, large clumps of cells; plasma membrane (PM) fails to invaginate, and primary septum does not form; i PMID:11839781; null, classical genetics, unstable actomyosin contractile ring PMID:15772160; reduction of function, classical genetics, YPD PMID:22573892
- AXL2 (Axl2p): null, classical genetics, short chains of cells form, with some containing 8-10 cell bodies/chain; possible cell wall separati PMID:8846915
- AIM44 (Aim44p): null, classical genetics, Increased 2C amount of DNA and a larger number of mother cells retain a connection to two or more bu PMID:23468594
- CEP3 (Cep3p): null, classical genetics, abberant nuclear migration and cytokinesis PMID:11353088
- CDC31 (centrin): repressible, large-scale survey, accumulation of cells with a 3C and/or 4C DNA content indicative of defects in cytokinesis or cell s PMID:16943325
- ASE1 (Ase1p): null, classical genetics PMID:16615892
- MYO1 (myosin 1): null, classical genetics, large clumps of cells; plasma membrane (PM) fails to invaginate, and primary septum does not form; i PMID:11839781
- RSC3 (Rsc3p): null, classical genetics, abberant nuclear migration and cytokinesis PMID:11353088
- ERG10 (acetyl-CoA C-acetyltransferase): repressible, large-scale survey, accumulation of cells with a 3C and/or 4C DNA content indicative of defects in cytokinesis or cell s PMID:16943325
- BUD6 (formin-mediated actin nucleation enhancer): null, homozygous diploid, frequent formation of clusters or chains of cells, indicative of a delay or failure in cytokinesis PMID:9247651
- RCL1 (rRNA-processing endoribonuclease): repressible, large-scale survey, accumulation of cells with a 3C and/or 4C DNA content indicative of defects in cytokinesis or cell s PMID:16943325
- GPI11 (mannose-ethanolamine phosphotransferase GPI11): repressible, large-scale survey, accumulation of cells with a 3C and/or 4C DNA content indicative of defects in cytokinesis or cell s PMID:16943325
- GAA1 (GPI-anchor transamidase subunit GAA1): repressible, large-scale survey, accumulation of cells with a 3C and/or 4C DNA content indicative of defects in cytokinesis or cell s PMID:16943325
- NUS1 (ditrans,polycis-polyprenyl diphosphate synthase): repressible, large-scale survey, accumulation of cells with a 3C and/or 4C DNA content indicative of defects in cytokinesis or cell s PMID:16943325
- PRP6 (U4/U6-U5 snRNP complex subunit PRP6): repressible, large-scale survey, accumulation of cells with a 3C and/or 4C DNA content indicative of defects in cytokinesis or cell s PMID:16943325
- PHS1 (enoyl-CoA hydratase PHS1): repressible, large-scale survey, accumulation of cells with a 3C and/or 4C DNA content indicative of defects in cytokinesis or cell s PMID:16943325
- DLD2 (D-lactate dehydrogenase): null, classical genetics, inability to form the cleavage furrow during cell division PMID:15158445
- MCD4 (mannose-ethanolamine phosphotransferase MCD4): repressible, large-scale survey, accumulation of cells with a 3C and/or 4C DNA content indicative of defects in cytokinesis or cell s PMID:16943325
- CYK3 (Cyk3p): null, classical genetics, 9-10% of mutant cells are deficient in cytokinesis PMID:10959846
- PRP9 (SF3a splicing factor complex subunit PRP9): repressible, large-scale survey, accumulation of cells with a 3C and/or 4C DNA content indicative of defects in cytokinesis or cell s PMID:16943325
- PGA2 (Pga2p): repressible, large-scale survey, accumulation of cells with a 3C and/or 4C DNA content indicative of defects in cytokinesis or cell s PMID:16943325
- BUD3 (Bud3p): null, classical genetics, septin architecture remodeling from hourglass to double ring disturbed PMID:32197082
- MCM5 (MCM DNA helicase complex subunit MCM5): repressible, large-scale survey, accumulation of cells with a 3C and/or 4C DNA content indicative of defects in cytokinesis or cell s PMID:16943325
- ESS1 (peptidylprolyl isomerase ESS1): conditional, classical genetics, elevated temperature (37°C), accumulation (`20%) of enlarged, multibudded cells; aberrant cells often contain two buds, one large PMID:2648698
- CDC33 (translation initiation factor eIF4E): repressible, large-scale survey, accumulation of cells with a 3C and/or 4C DNA content indicative of defects in cytokinesis or cell s PMID:16943325
- GAB1 (GPI-anchor transamidase subunit GAB1): repressible, large-scale survey, accumulation of cells with a 3C and/or 4C DNA content indicative of defects in cytokinesis or cell s PMID:16943325
- PGA3 (cytochrome-b5 reductase): repressible, large-scale survey, accumulation of cells with a 3C and/or 4C DNA content indicative of defects in cytokinesis or cell s PMID:16943325
- BUD4 (Bud4p): null, classical genetics, septin architecture remodeling from hourglass to double ring disturbed PMID:32197082
- BEM2 (GTPase-activating protein BEM2): null, classical genetics, subset of larger cells (~24%) exhibit defects in cytokinesis PMID:32528053
- PSE1 (importin PSE1): repressible, large-scale survey, accumulation of cells with a 3C and/or 4C DNA content indicative of defects in cytokinesis or cell s PMID:16943325
- CDC12 (septin CDC12): repressible, large-scale survey, accumulation of cells with a 3C and/or 4C DNA content indicative of defects in cytokinesis or cell s PMID:16943325
- INN1 (Inn1p): null, classical genetics, extensive cell clusters, abnormal septal regions where a proportion of cytokinesis is complete PMID:19528296
- PRE1 (proteasome core particle subunit beta 4): repressible, large-scale survey, accumulation of cells with a 3C and/or 4C DNA content indicative of defects in cytokinesis or cell s PMID:16943325
- CAK1 (cyclin-dependent protein kinase-activating kinase CAK1): reduction of function, classical genetics PMID:18373684
- TCO89 (Tco89p): null, classical genetics PMID:22328503
- MLC1 (Mlc1p): null, classical genetics PMID:9700160
- PGI1 (glucose-6-phosphate isomerase): repressible, large-scale survey, accumulation of cells with a 3C and/or 4C DNA content indicative of defects in cytokinesis or cell s PMID:16943325

Phenotype: cytokinesis: abnormal
The division of the cytoplasm and the plasma membrane of a cell and its separation into two daughter cells.
